Organism: Homo sapiens
Source: miEAA, GO Annotations indirect mature

microRNAs (18):
- hsa-miR-1281
- hsa-miR-1304-3p
- hsa-miR-1307-3p
- hsa-miR-193b-3p
- hsa-miR-222-3p
- hsa-miR-30a-5p
- hsa-miR-365a-3p
- hsa-miR-4284
- hsa-miR-4485-5p
- hsa-miR-4638-5p
- hsa-miR-4772-3p
- hsa-miR-484
- hsa-miR-5193
- hsa-miR-6070
- hsa-miR-6741-3p
- hsa-miR-6791-3p
- hsa-miR-6829-3p
- hsa-miR-6890-3p

microRNA set: nuclear polyadenylation-dependent snRNA catabolic process (GO:0071037)
